inner kinetochore
Sus scrofa, Gene Ontology annotations

The region of a kinetochore closest to centromeric DNA which contains many CENP proteins organized in various subcomplexes including CENP-C, CENP-LN, CENP-HIKM, CENP-OPQUR and CENP-TWSX, but excluding the CENP-A containing heterochromatin.

Identifier: GO:0000939
Synonyms: condensed chromosome inner kinetochore; condensed nuclear chromosome inner kinetochore; inner kinetochore of condensed chromosome; inner kinetochore of condensed nuclear chromosome
Parent terms: is a protein-containing complex; part of kinetochore
Child terms with annotated genes: Mis6-Sim4 complex (1)
Aspect: cellular component
Evidence codes: IBA biological aspect of ancestor; IEA electronic annotation

Genes annotated directly (2):
- CENPI (centromere protein I): part of, IBA; IEA
- CENPQ (centromere protein Q): part of, IBA; IEA

Genes annotated directly: part of, IEA (13):
CENPC CENPH CENPK CENPL CENPM CENPN CENPO CENPP CENPS CENPT CENPU CENPW ORC2
